# Distal sensory impairment

Organism: Homo sapiens
Source: Human Phenotype Ontology gene annotations

An abnormal reduction in sensation in the distal portions of the extremities.

Genes with this phenotype in their diseases (123):
- AARS1 (alanyl-tRNA synthetase 1): Charcot-Marie-Tooth disease axonal type 2N (OMIM:613287, 17/22)
- AASS (aminoadipate-semialdehyde synthase): Saccharopinuria (ORPHA:3124, occasional)
- ABCD1 (ATP binding cassette subfamily D member 1): Adrenomyeloneuropathy (ORPHA:139399, very frequent)
- ABHD12 (abhydrolase domain containing 12, lysophospholipase): PHARC syndrome (OMIM:612674)
- ADCY6 (adenylate cyclase 6): lethal congenital contracture syndrome 8 (OMIM:616287, 1/1)
- AIFM1 (apoptosis inducing factor mitochondria associated 1): X-linked hereditary sensory and autonomic neuropathy with hearing loss (OMIM:300614); Charcot-Marie-Tooth disease X-linked recessive 4 (OMIM:310490)
- ALDH4A1 (aldehyde dehydrogenase 4 family member A1): Hyperprolinemia type 2 (ORPHA:79101, occasional)
- APTX (aprataxin): ataxia, early-onset, with oculomotor apraxia and hypoalbuminemia (OMIM:208920, 12/13)
- ATL1 (atlastin GTPase 1): Hereditary sensory and autonomic neuropathy type 1 (ORPHA:36386, very frequent); neuropathy, hereditary sensory, type 1D (OMIM:613708)
- ATL3 (atlastin GTPase 3): Hereditary sensory and autonomic neuropathy type 1 (ORPHA:36386, very frequent)
- ATP13A2 (ATPase cation transporting 13A2): Kufor-Rakeb syndrome (OMIM:606693, occasional); autosomal recessive spastic paraplegia type 78 (OMIM:617225)
- ATP7A (ATPase copper transporting alpha): X-linked distal spinal muscular atrophy type 3 (OMIM:300489, occasional)
- ATXN10 (ataxin 10): spinocerebellar ataxia type 10 (OMIM:603516, 1/2)
- BAG3 (BAG cochaperone 3): myofibrillar myopathy 6 (OMIM:612954)
- BSCL2 (BSCL2 lipid droplet biogenesis associated, seipin): Autosomal dominant spastic paraplegia type 17 (ORPHA:100998, occasional)
- C19orf12 (chromosome 19 open reading frame 12): hereditary spastic paraplegia 43 (OMIM:615043, 3/4)
- CADM3 (cell adhesion molecule 3): Charcot-Marie-Tooth disease, axonal, type 2FF (OMIM:619519, 1/4)
- CAPN1 (calpain 1): autosomal recessive spastic paraplegia type 76 (OMIM:616907, 1/8)
- CAV1 (caveolin 1): partial lipodystrophy, congenital cataracts, and neurodegeneration syndrome (OMIM:606721, 2/3)
- CAV3 (caveolin 3): Distal myopathy, Tateyama type (ORPHA:488650)
- CCT5 (chaperonin containing TCP1 subunit 5): hereditary sensory and autonomic neuropathy with spastic paraplegia (OMIM:256840)
- CHCHD10 (coiled-coil-helix-coiled-coil-helix domain containing 10): lower motor neuron syndrome with late-adult onset (OMIM:615048, occasional)
- COA7 (cytochrome c oxidase assembly factor 7): spinocerebellar ataxia, autosomal recessive, with axonal neuropathy 3 (OMIM:618387)
- COX6A1 (cytochrome c oxidase subunit 6A1): Charcot-Marie-Tooth disease recessive intermediate D (OMIM:616039)
- DDHD1 (DDHD domain containing 1): hereditary spastic paraplegia 28 (OMIM:609340)
- DNM2 (dynamin 2): Charcot-Marie-Tooth disease dominant intermediate B (OMIM:606482)
- DYNC1H1 (dynein cytoplasmic 1 heavy chain 1): Charcot-Marie-Tooth disease axonal type 2O (OMIM:614228, 6/12)
- EGR2 (early growth response 2): Charcot-Marie-Tooth disease type 3 (OMIM:145900)
- FBLN5 (fibulin 5): macular degeneration, age-related, 3 (OMIM:608895, very frequent); Charcot-Marie-Tooth disease, demyelinating, IIA 1H (OMIM:619764, 14/14)
- FGD4 (FYVE, RhoGEF and PH domain containing 4): Charcot-Marie-Tooth disease type 4H (OMIM:609311)
- FIG4 (FIG4 phosphoinositide 5-phosphatase): Charcot-Marie-Tooth disease type 4J (OMIM:611228)
- GAN (gigaxonin): Giant axonal neuropathy (ORPHA:643, frequent); giant axonal neuropathy 1 (OMIM:256850)
- GARS1 (glycyl-tRNA synthetase 1): Charcot-Marie-Tooth disease type 2D (OMIM:601472)
- GBE1 (1,4-alpha-glucan branching enzyme 1): Adult polyglucosan body disease (ORPHA:206583, frequent); adult polyglucosan body disease (OMIM:263570, 7/7)
- GBF1 (golgi brefeldin A resistant guanine nucleotide exchange factor 1): Charcot-Marie-Tooth Disease, axonal, type 2GG (OMIM:606483, 3/6)
- GDAP1 (ganglioside induced differentiation associated protein 1): Charcot-Marie-Tooth disease axonal type 2K (OMIM:607831); Autosomal recessive Charcot-Marie-Tooth disease with hoarseness (ORPHA:101097, very frequent); Charcot-Marie-Tooth disease type 4A (OMIM:214400); 3 more
- GJB1 (gap junction protein beta 1): Charcot-Marie-Tooth disease X-linked dominant 1 (OMIM:302800, 3/7)
- GJC2 (gap junction protein gamma 2): hereditary spastic paraplegia 44 (OMIM:613206, 1/3)
- GNB4 (G protein subunit beta 4): Charcot-Marie-Tooth disease dominant intermediate F (OMIM:615185)
- HARS1 (histidyl-tRNA synthetase 1): autosomal dominant Charcot-Marie-Tooth disease type 2W (OMIM:616625)
- HINT1 (histidine triad nucleotide binding protein 1): Gamstorp-Wohlfart syndrome (OMIM:137200, 23/28)
- HK1 (hexokinase 1): Charcot-Marie-Tooth disease type 4G (ORPHA:99953, very frequent); Charcot-Marie-Tooth disease type 4G (OMIM:605285, 21/21)
- HNRNPA1 (heterogeneous nuclear ribonucleoprotein A1): HNRNPA1-related adult-onset distal myopathy (ORPHA:399086, frequent)
- HSPB1 (heat shock protein family B (small) member 1): Charcot-Marie-Tooth disease axonal type 2F (OMIM:606595)
- HSPB8 (heat shock protein family B (small) member 8): Charcot-Marie-Tooth disease axonal type 2L (OMIM:608673)
- IARS2 (isoleucyl-tRNA synthetase 2, mitochondrial): cataract-growth hormone deficiency-sensory neuropathy-sensorineural hearing loss-skeletal dysplasia syndrome (OMIM:616007, 3/3)
- IBA57 (iron-sulfur cluster assembly factor IBA57): hereditary spastic paraplegia 74 (OMIM:616451)
- IGHMBP2 (immunoglobulin mu DNA binding protein 2): Charcot-Marie-Tooth disease axonal type 2S (OMIM:616155, 4/11)
- INF2 (inverted formin 2): Charcot-Marie-Tooth disease dominant intermediate E (OMIM:614455)
- ITPR3 (inositol 1,4,5-trisphosphate receptor type 3): Charcot-Marie-Tooth disease, demyelinating, type 1J (OMIM:620111, 5/5)
- JPH1 (junctophilin 1): Charcot-Marie-Tooth disease axonal type 2K (OMIM:607831)
- KARS1 (lysyl-tRNA synthetase 1): Charcot-Marie-Tooth disease recessive intermediate B (OMIM:613641)
- KIF1A (kinesin family member 1A): Autosomal spastic paraplegia type 30 (ORPHA:101010, frequent)
- KIF1B (kinesin family member 1B): Charcot-Marie-Tooth disease type 2A1 (OMIM:118210)
- KIF5A (kinesin family member 5A): Autosomal dominant spastic paraplegia type 10 (ORPHA:100991, frequent); hereditary spastic paraplegia 10 (OMIM:604187, 3/4)
- KLHL9 (kelch like family member 9): KLHL9-related early-onset distal myopathy (ORPHA:399081, very frequent)
- KPNA3 (karyopherin subunit alpha 3): spastic paraplegia 88, autosomal dominant (OMIM:620106, 1/2)
- LITAF (lipopolysaccharide induced TNF factor): Charcot-Marie-Tooth disease type 1C (OMIM:601098)
- LMNA (lamin A/C): Charcot-Marie-Tooth disease type 2B1 (OMIM:605588); Charcot-Marie-Tooth disease type 2B1 (ORPHA:98856, very frequent)
- LMNB1 (lamin B1): Adult-onset autosomal dominant leukodystrophy (ORPHA:99027, frequent)
- LRSAM1 (leucine rich repeat and sterile alpha motif containing 1): Charcot-Marie-Tooth disease axonal type 2P (OMIM:614436)
- MARS1 (methionyl-tRNA synthetase 1): Charcot-Marie-Tooth disease axonal type 2U (OMIM:616280, 1/1)
- MATR3 (matrin 3): amyotrophic lateral sclerosis type 21 (OMIM:606070, occasional); Vocal cord and pharyngeal distal myopathy (ORPHA:600, very rare)
- MCM3AP (minichromosome maintenance complex component 3 associated protein): peripheral neuropathy, autosomal recessive, with or without impaired intellectual development (OMIM:618124, very rare)
- MED25 (mediator complex subunit 25): Charcot-Marie-Tooth disease type 2B2 (OMIM:605589)
- MFN2 (mitofusin 2): multiple symmetric lipomatosis (OMIM:151800, 1/1); neuropathy, hereditary motor and sensory, type 6A (OMIM:601152, 10/10); Charcot-Marie-Tooth disease type 2A2 (OMIM:609260); 2 more
- MME (membrane metalloendopeptidase): spinocerebellar ataxia 43 (OMIM:617018, 3/7); Charcot-Marie-Tooth disease axonal type 2T (OMIM:617017, 10/10); Spinocerebellar ataxia type 43 (ORPHA:497764, frequent)
- MORC2 (MORC family CW-type zinc finger 2): Charcot-Marie-Tooth disease axonal type 2Z (OMIM:616688, 1/4)
- MPV17 (mitochondrial inner membrane protein MPV17): mitochondrial DNA depletion syndrome 6 (hepatocerebral type) (OMIM:256810, 3/6)
- MPZ (myelin protein zero): Charcot-Marie-Tooth disease (OMIM:180800); Charcot-Marie-Tooth disease type 2I (OMIM:607677); Charcot-Marie-Tooth disease dominant intermediate D (OMIM:607791); 3 more
- MSTO1 (misato mitochondrial distribution and morphology regulator 1): mitochondrial myopathy-cerebellar ataxia-pigmentary retinopathy syndrome (OMIM:617675)
- MTMR2 (myotubularin related protein 2): Charcot-Marie-Tooth disease type 4B1 (OMIM:601382)
- MTRFR (mitochondrial translation release factor in rescue): Combined oxidative phosphorylation defect type 7 (ORPHA:254930, frequent); hereditary spastic paraplegia 55 (OMIM:615035); combined oxidative phosphorylation defect type 7 (OMIM:613559, 1/3); 1 more
- MYH14 (myosin heavy chain 14): peripheral neuropathy-myopathy-hoarseness-hearing loss syndrome (OMIM:614369, 1/15)
- NAGA (alpha-N-acetylgalactosaminidase): alpha-N-acetylgalactosaminidase deficiency type 2 (OMIM:609242)
- NAGLU (N-acetyl-alpha-glucosaminidase): Charcot-Marie-Tooth disease axonal type 2V (OMIM:616491)
- NDRG1 (N-myc downstream regulated 1): Charcot-Marie-Tooth disease type 4D (OMIM:601455, 2/2); Charcot-Marie-Tooth disease type 4D (ORPHA:99950, occasional)
- NEFH (neurofilament heavy chain): Charcot-Marie-Tooth disease axonal type 2CC (OMIM:616924)
- NEFL (neurofilament light chain): Charcot-Marie-Tooth disease type 2E (OMIM:607684, 2/2); Charcot-Marie-Tooth disease type 1F (OMIM:607734, 7/8); Charcot-Marie-Tooth disease dominant intermediate G (OMIM:617882)
- NTRK1 (neurotrophic receptor tyrosine kinase 1): Hereditary sensory and autonomic neuropathy type 4 (ORPHA:642, occasional)
- PDK3 (pyruvate dehydrogenase kinase 3): X-linked Charcot-Marie-Tooth disease type 6 (ORPHA:352675, very frequent)
- PEX10 (peroxisomal biogenesis factor 10): peroxisome biogenesis disorder 6B (OMIM:614871, occasional)
- PIK3R5 (phosphoinositide-3-kinase regulatory subunit 5): ataxia with oculomotor apraxia type 3 (OMIM:615217, 4/4)
- PLEKHG5 (pleckstrin homology and RhoGEF domain containing G5): Charcot-Marie-Tooth disease recessive intermediate C (OMIM:615376, 4/4)
- PMP2 (peripheral myelin protein 2): Charcot-Marie-Tooth disease, demyelinating, type 1G (OMIM:618279, 1/1)
- PMP22 (peripheral myelin protein 22): Charcot-Marie-Tooth disease type 1E (OMIM:118300, 1/1); Charcot-Marie-Tooth disease (OMIM:180800); Charcot-Marie-Tooth disease type 1E (ORPHA:90658, very frequent); 3 more
- PNKP (polynucleotide kinase 3'-phosphatase): Charcot-Marie-Tooth disease type 2B2 (OMIM:605589)
- PNPT1 (polyribonucleotide nucleotidyltransferase 1): Spinocerebellar ataxia type 25 (ORPHA:101111, frequent)
- POLG (DNA polymerase gamma, catalytic subunit): Autosomal recessive progressive external ophthalmoplegia (ORPHA:254886, occasional); mitochondrial DNA depletion syndrome 1 (OMIM:603041)
- PRPS1 (phosphoribosyl pyrophosphate synthetase 1): Charcot-Marie-Tooth disease X-linked recessive 5 (OMIM:311070, 1/5)
- PRX (periaxin): Charcot-Marie-Tooth disease type 4F (OMIM:614895); Charcot-Marie-Tooth disease type 3 (OMIM:145900)
- RAI1 (retinoic acid induced 1): PMP22-RAI1 contiguous gene duplication syndrome (ORPHA:477817, frequent)
- RASA1 (RAS p21 protein activator 1): Parkes Weber syndrome (ORPHA:90307, occasional)
- REEP1 (receptor accessory protein 1): Autosomal dominant spastic paraplegia type 31 (ORPHA:101011, frequent); hereditary spastic paraplegia 31 (OMIM:610250, 1/6)
- RETREG1 (reticulophagy regulator 1): neuropathy, hereditary sensory and autonomic, type 2B (OMIM:613115, 3/4)
- RRM1 (ribonucleotide reductase catalytic subunit M1): Autosomal recessive progressive external ophthalmoplegia (ORPHA:254886, occasional)
- SACS (sacsin molecular chaperone): Charlevoix-Saguenay spastic ataxia (OMIM:270550)
- SAMD9L (sterile alpha motif domain containing 9 like): ataxia-pancytopenia syndrome (OMIM:159550, occasional)
- SBF1 (SET binding factor 1): Charcot-Marie-Tooth disease type 4B3 (OMIM:615284, 3/3)
- SBF2 (SET binding factor 2): Charcot-Marie-Tooth disease type 4B2 (OMIM:604563); Charcot-Marie-Tooth disease type 4B2 (ORPHA:99956, frequent)
- SCN10A (sodium voltage-gated channel alpha subunit 10): Primary erythromelalgia (ORPHA:90026, occasional)
- SCN11A (sodium voltage-gated channel alpha subunit 11): Primary erythromelalgia (ORPHA:90026, occasional)
- SCN9A (sodium voltage-gated channel alpha subunit 9): Primary erythromelalgia (ORPHA:90026, occasional)
- SCYL1 (SCY1 like pseudokinase 1): acute infantile liver failure-cerebellar ataxia-peripheral sensory motor neuropathy syndrome (OMIM:616719, 2/3)
- SERPINI1 (serpin family I member 1): familial encephalopathy with neuroserpin inclusion bodies (OMIM:604218)
- SH3TC2 (SH3 domain and tetratricopeptide repeats 2): Charcot-Marie-Tooth disease type 4C (OMIM:601596, 18/18)
- SLC25A19 (solute carrier family 25 member 19): progressive demyelinating neuropathy with bilateral striatal necrosis (OMIM:613710, 1/4)
- SLC25A46 (solute carrier family 25 member 46): neuropathy, hereditary motor and sensory, type 6B (OMIM:616505)
- SOX10 (SRY-box transcription factor 10): PCWH syndrome (OMIM:609136)
- SPG11 (SPG11 vesicle trafficking associated, spatacsin): Charcot-Marie-Tooth disease axonal type 2X (OMIM:616668)
- SPTLC1 (serine palmitoyltransferase long chain base subunit 1): Hereditary sensory and autonomic neuropathy type 1 (ORPHA:36386, very frequent); neuropathy, hereditary sensory and autonomic, type 1A (OMIM:162400)
- SPTLC2 (serine palmitoyltransferase long chain base subunit 2): neuropathy, hereditary sensory and autonomic, type 1C (OMIM:613640, 5/5); Hereditary sensory and autonomic neuropathy type 1 (ORPHA:36386, very frequent)
- SYT2 (synaptotagmin 2): congenital myasthenic syndrome 7 (OMIM:616040, 2/10)
- TDP1 (tyrosyl-DNA phosphodiesterase 1): spinocerebellar ataxia, autosomal recessive, with axonal neuropathy 1 (OMIM:607250, 3/3)
- TFG (trafficking from ER to golgi regulator): Hereditary motor and sensory neuropathy, Okinawa type (ORPHA:90117, frequent); hereditary motor and sensory neuropathy, Okinawa type (OMIM:604484)
- TK2 (thymidine kinase 2): Autosomal recessive progressive external ophthalmoplegia (ORPHA:254886, occasional)
- TOP3A (DNA topoisomerase III alpha): Autosomal recessive progressive external ophthalmoplegia (ORPHA:254886, occasional)
- TRPV4 (transient receptor potential cation channel subfamily V member 4): Charcot-Marie-Tooth disease axonal type 2C (OMIM:606071, 7/42); scapuloperoneal spinal muscular atrophy, autosomal dominant (OMIM:181405, occasional)
- TYMP (thymidine phosphorylase): mitochondrial DNA depletion syndrome 1 (OMIM:603041)
- VCP (valosin containing protein): Autosomal dominant Charcot-Marie-Tooth disease type 2Y (ORPHA:435387, frequent)
- XPA (XPA, DNA damage recognition and repair factor): xeroderma pigmentosum group A (OMIM:278700, 1/1)
- YARS1 (tyrosyl-tRNA synthetase 1): Charcot-Marie-Tooth disease dominant intermediate C (OMIM:608323, 1/1)
- ZFHX3 (zinc finger homeobox 3): spinocerebellar ataxia type 4 (OMIM:600223)

Genes in whose patients this phenotype was looked for and not seen (1):
- DNAJB2 (DnaJ heat shock protein family (Hsp40) member B2): neuronopathy, distal hereditary motor, autosomal recessive 5 (OMIM:614881, 0/3)

Further genes annotated to more specific terms (18):
ADA2, ARHGAP19, ATXN1, COX18, CYP7B1, DARS2, DCAF8, DHH, FDXR, MTTP, PDYN, POLR3A, POLR3B, RAB7A, RNF170, SETX, TWNK, XRCC1

Identifier: HP:0002936
Synonyms: Decreased distal sensation; Decreased sensation in extremities; Distal sensation loss; Distal sensory impairment in lower limbs; Distal sensory impairment of the lower extremities; Distal sensory loss
Parent terms: is a Somatic sensory dysfunction
Child terms with annotated genes: Impaired distal proprioception (20); Impaired distal tactile sensation (26)
